Curated Gene Ontology annotations of one organism
Evidence codes: IDA direct assay

extracellular region (cellular component, GO:0005576)
- C0HL97 (Zinc metalloproteinase-disintegrin-like uracoina-1): located in, IDA PMID:11451438

venom-mediated hemorrhage (biological process, GO:0044358)
- C0HL97: involved in, IDA PMID:11451438

metalloendopeptidase activity (molecular function, GO:0004222)
- C0HL97: enables, IDA PMID:11451438

Organism: Crotalus vegrandis
